Organism: Homo sapiens
Source: GenCC gene-disease validity submissions

Genes (1):
- MEFV (MEFV innate immunity regulator, pyrin): definitive (autosomal recessive, G2P) PMID:9288758

Disease: autosomal recessive familial Mediterranean fever
Identifier: MONDO:0009572
